GFI1 (growth factor independent 1 transcriptional repressor) (part 1 of 5)
Homo sapiens, GTRD 20.06

Method: at least one ChIP-seq meta-cluster of the factor in the promoter, -1000 to +100 bp from the transcription start site

Bound genes (13179):
ONECUT3, SNAP91, ENSG00000251131, INSR, SF3B5, TMEM97, UBE3B, LY6K, RPL10L, DNAH11, TCERG1, UBE2A, SH2D6, HELZ, AP000959.1, PINLYP, RN7SL280P, C8orf49, SIRT4, ENSG00000272994, PDCD6, CR2, ENSG00000255663, METTL8, FAM110A,
MIR6131, HHIP, LOXL2, SON, RABGGTA, SHC1, ENSG00000255054, TBX15, AC011773.1, ENSG00000257155, LINC00886, C2CD5, UBP1, ENPP2, MFSD12, ZNF644, ENSG00000228027, LINC02613, CCDC25, LINC00463, CDH5, HNRNPUL1, CLASP1, PITRM1, AL445307.1,
ENSG00000216621, FPGS, MIR8070, PRSS16, TRIP12, TUBB1, JARID2, FILIP1L, HDHD2, MTX1, MTMR2, ALCAM, AL138966.2, LOC100420066, ARHGAP42-AS1, CDC27, HELLS, ENSG00000231536, AC006504.7, ZDHHC11, ENSG00000229358, LPIN2, MTHFD1, SSX2IP, CEP63,
AC007950.2, RPS20, ENSG00000184220, SNX10, EPM2A, ENSG00000224555, SLC28A2, ENSG00000247199, C22orf39, DHRS11, RHCE, ZFX-AS1, LINC01144, AC009093.2, WIPF2, PDGFD, YTHDC1, CCDC150, ENSG00000220412, TRAV14DV4, LRP4, PLPBP, THOC5, AC005625.1, MYO19,
CXXC1, KSR1, UBXN2A, PRR5L, FAH, PCNX4, S100PBP, SRSF8, THOC1, ANKRD33BP1, TTC14-DT, ZZZ3, TATDN1, SLC16A13, LINC01097, GCAT, PON3, PHF5A, RAD50, C16orf86, TM4SF1-AS1, LOC124900431, EGFLAM, PLD3, LINC02851,
AL022313.2, ENSG00000235522, LOC100130612, MPST, RPS2P29, ENSG00000253552, CYTH4, CEP44, MIR4443, ENSG00000254483, PARP16, IGSF11, TPRN, ENSG00000280530, ERN1, NPAS4, MTFP1, RNPC3-DT, DNAJC9-AS1, LOC101927344, MIR3131, ENSG00000130703, ZNF544, FGFBP3, PPP3CB,
GREB1, CBY2, RNU6-826P, ASB13, MIR548T, NLGN1, CFAP97, ENSG00000237073, LOC124904048, AC138123.1, AC010319.3, PSMB7, GGA2, MIB1, ITSN1, RETN, CORO1A, ENSG00000260537, FDXACB1, MCF2L, ENSG00000228848, ATP5F1B, SLC22A1, FANCL, TAF3,
ATG16L2, CTSB, RLIM, TMEM63B, ENSG00000233672, PEX1, AC004053.1, UNC119B, ENSG00000243251, FSD1L, INO80C, ENSG00000251680, CRTAP, MORC2, SLC20A1, TOP2B, DNAJB5P1, GCN1, DNAJB6P6, FAM174B, AC117500.3, ENSG00000268643, SOX21, LOC105370802, MMP27,
SLC1A3, ANO3, FKBP1A, RPL21P126, PHOSPHO1, LRRC20, ENSG00000277192, GINS4, ENSG00000237797, SCD, JCAD, POU6F1, SCAMP4, ARID4B, DDX39B-AS1, GPR155, TSPAN9, ENSG00000237517, GAPT, CDC40, HDX, ENSG00000266441, RNU6-1336P, ENSG00000237298, ZNF436,
LOC124900372, MKRN2OS, CD24, ENSG00000256514, AC084864.1, ADGB, KIAA2012, AC005355.1, MIR320A, PTENP1, PODXL, FOXRED1, RNA5SP460, ENSG00000230067, RNA5SP146, AC100778.3, TCEA3, GTF3C2, MTND6P4, METRN, INTS10, MIR548AW, ABHD14B, IKBKE, ZNF438,
NAMPTP1, MIR449C, MLF2, CYP24A1, KLHL42, TRO, HS2ST1, ENSG00000234568, SSBP1, MSH5, CBLN2, EYA2, ENSG00000238066, TNFRSF1A, ENSG00000229401, SHARPIN, H2AC20, NFIX, ENSG00000260493, PYURF, AC007463.1, COX15, AZIN2, ENSG00000248668, PRPSAP1,
ENSG00000275559, ENSG00000250474, PPP1R3F, RCC1, IGSF10, AIF1L, C17orf75, TOX-DT, SERINC4, ENSG00000232807, CIMIP6, POLN, AL121985.1, AC008569.2, PDE4D-AS1, LINC02361, PLCL2, ENSG00000213888, GZMA, AL008718.2, ENSG00000249098, SIRT6, ZBTB32, ENSG00000245526, AJM1,
LAMB1, AF230666.2, WFDC1, ARID3B, ZNF30, ZNF223, TBCD, ENSG00000273596, WASHC5, SGO1, CHGB, C11orf71, LINC01511, ENSG00000241965, ANAPC15, ENSG00000234323, COL4A6, SDHA, SNORA21B, LIMD1, BAIAP2L1, TEFM, STEEP1, CCN6, STAB1,
SYNPO, ARNT2, ENSG00000214369, MTSS2, ZNF442, PPP1R18, NR2E1, ENSG00000254842, SCAMP2, CCS, LOC105371956, AL008721.2, CYB5R3, TMEM14A, SPRY2, AC113391.2, HSP90AA1, CCDC18, FDXR, SYTL3, PHF20, WDR1, CC2D2B, HPRT1P3, AC021594.2,
PRKAA1, CAMSAP2, TMEM18-DT, TRAC, MIR3125, HOXB5, MIR6821, PDGFB, ENSG00000258017, UBE2S, PSEN2, CCDC175, AC026688.2, HS6ST3, CIMAP1A, SULF2, FAM174C, DPPA4P2, FOXI2, Z82217.1, CYP2R1, CXCR4, ALPL, LOC124900559, RAD51,
EPOR, NSUN6, NIPSNAP2, AC105389.1, SYNC, SGSM1, BBOF1, EPRS1, MEF2C-AS2, EEF1AKMT2, CHRDL1, ATG4D, GSX2, DEPDC4, CACNA1D, YTHDF2, SNX18, MMP16, ZNF234, PAFAH2, SMARCB1, STIM1, EMID1, AC092120.1, ENSG00000254811,
NRL, SAPCD1, MRPL38, SH3TC1, CASP2, AC006441.1, MEIG1, GABRB1, RPL27, SLC2A1-DT, MARCHF6, ENSG00000231398, ARRDC3-AS1, MRPL20, UBAP2, DCC, RNF43, AC007996.1, ROBO2, CIB4, ENSG00000263293, TAF15, GPHRB, LINC02028, NHEJ1,
IFI30, LMO1, TNRC6B, ENSG00000230026, AMACR, CPLANE2, RHBDL3, TLCD4-RWDD3, RNU6-197P, RASSF5, AK7, FBXW11, FBP2, PRCP, HIRA, H2AC11, ENSG00000198923, STX18P1, TASP1, SNORD63, CD72, RRAGC-DT, HCST, PTGFRN, P4HA2,
PITHD1, ENSG00000277732, GINM1, HCFC2, CD276, TAF4, NAALADL1, LOC101929104, ENSG00000223503, LRCH3, HSPE1-MOB4, GUK1, ENSG00000263212, GEM, NUCB2, CUZD1, AC010997.2, TDRKH, TLK1, NDST1, PSMD12, PACSIN3, CHD1L, BHLHE22-AS1, SELENOW,
MIR132, PRMT1, MED12, FGFR1, AL159972.1, SAXO6, ALG2, SOCS3, CYBA, ZNF487, KCTD10, IL10, MYRF-AS1, CLIC3, WRN, KHDRBS3, ZNF555, FBXO17, NAP1L4, AL390037.1, TRMT10C, CANX, PLAG1, AP005329.3, TOR3A,
RNF13, ENSG00000278908, PSMD10, MARCHF7, ENSG00000254294, ACP1, HIPK1-AS1, IGHV7-81, NECTIN3, LENG8-AS1, SLC43A3, B3GNT5, ENSG00000169084, AP001267.4, LRGUK, AC017104.1, TNPO1, MSTO1, DSN1, ENSG00000248652, DSG1-AS1, TRDD3, SIGLECL1, RN7SKP206, ENSG00000268266,
LOC102724551, GPRC5D-AS1, LRRC23, CLPSL1, TRIM67, LIMCH1, PTPRG, EHHADH, RIBC1, LRRC28, BCLAF1, HSD52, FBXL2, PPP2R3C, RTBDN, ALKBH3, ENSG00000247570, ENSG00000226301, ANKRD62, EIF3H, LRP2, NVL, YEATS2, FAM107B, UCN3,
PSMD13, TIMP2, PAM16, ENSG00000159712, MOSMO, ST6GAL1, TRIM15, ENSG00000196605, RGS9, ELAVL4, ENSG00000277602, ARL5B, ZNF860, EIF1B, ENSG00000267144, CIPC, ORC3, AC009120.2, ARHGAP20, ZNF397, ENPP4, AC092168.1, ZNF133, TACO1, AQP4-AS1,
LOC119746555, TMEM80, AC104411.1, SYPL1P2, CHAC1, MIR4752, ENSG00000273167, CYP2E1, ENSG00000234102, RAVER2, DPF1, AP001429.1, CARD19, CBLL1-AS1, HEY1, AHCYL2, ENSG00000274322, ARFGAP1, SH3BP1, ENSG00000267001, OTUD4, RNU6-406P, TRIM46, SEL1L2, BMPER,
AC096536.2, EXTL3, NUB1, AC063965.1, LINC01398, PRR5-ARHGAP8, SLC7A6, TTLL5, ENSG00000235636, RNF40, MIR8066, ADAMTSL4, CIMIP2C, SRP72P2, ENSG00000215790, DOK6, SLC45A1, SNAPC3, CCDC80, PPP4R4, ENSG00000253553, LINC01317, MTERF4, MIR885, SPATA7,
IL5RA, SCNN1A, CHURC1, CMTM8, LARP4B-DT, ADGRF1, MIR2117HG, RBM17, PIH1D1, SSR2, LOC283038, SLC25A35, RAB34, LINC00968, AC127496.6, FAM228B, PRDM2, ENSG00000235363, AC116903.1, LINC01777, RGS3, SLAMF1, PITPNM2, ENSG00000260051, SUCLG2,
TALDO1, MZT2B, RCAN1, RNU7-195P, ARF3, KANSL3, PELO-AS1, DMAP1, RC3H1-DT, LINC01513, ENSG00000282995, ENSG00000259269, SORT1, TNC, ZNF511-PRAP1, SNORA31, RNU6-1212P, INKA2, RNU5E-1, RNF182, LINC02963, SNHG15, FBXO4, MGAT4A, ENSG00000269533,
PNPLA8, ETV6, SRSF3, SBNO1, HK2, HSPA4, AP006621.4, TLE6, SMU1, CENPP, PROSER1, ANTXR2, AL109923.1, ACTR1B, CPB1, RALY, LORICRIN, RAB39B, ENSG00000224043, RNU6-1322P, ENSG00000280186, RNFT2, GSTM3, GPAM, PLPP1,
ZMAT1, TXNRD1, FYTTD1, FTX, ANKHD1-EIF4EBP3, NR4A2, AC138466.1, AURKAIP1, AP002478.2, POLR3G, GSK3B, RNF185, SLC30A6P1, ABLIM2, KRTCAP2, ZMYM6, ENSG00000231822, AC074212.1, MIR6080, ENSG00000260031, PPIL1, AL133387.2, TMEM69, ZNF225-AS1, LINC00710,
USP53, SHROOM1, CDH18-AS1, MSS51, ZNF304, DPP7, BLM, DTNA, ZNF155, EPB41L4A, DDIT3, ENSG00000229276, NEK1, JUP, TUBGCP6, SNRNP40, PLOD2, PGGHG, MKI67, TTPA, VWDE, ENSG00000283686, LINC00662, BRPF1, CENPK,
ACACB, VMP1, GART, PLRG1, CLNS1A, BOD1L1, FAM131A, LY86, CDKL3, ENSG00000255121, CGRRF1, ENSG00000233937, SEC1P, CS, TTC33, ENSG00000260430, RFX5-AS1, GPX8, KIAA0586, EIF2S1, DMC1, RNPC3, HPX, AEBP2, ROS1,
PHRF1, AC020743.3, MINDY3, AGAP2-AS1, IRF7, LIX1L-AS1, CDC14A, PEX5L, ENSG00000282996, ELSPBP1, ENSG00000267418, MALT1, ANKRD20A11P, TTLL12, SHMT1, RGP1, CRLF3, TOR1B, HSP90AB1, TUBB6, EMILIN2, SMPD2, AC098934.4, AC004466.1, EIF1,
BCO2, GPR132, TK1, APLF, NFE2L1-DT, ZNF671, SNORD3P1, ENSG00000279792, ATR, ENSG00000251298, HSPA1L, SPP1, EMC9, GAPDH, RNU7-60P, MIR559, NREPP2, MIR548H5, LINC02540, BAD, ENSG00000225155, VDR, RAPGEF1, DUS4L, PFKFB3-AS1,
SACK1G, AL161756.1, ZNF219, PRPF18, ENSG00000235432, COL13A1, RORA-AS1, RAB12, BRD3, EPB41L2, RPS4XP22, GYG1, VSIG10L, PTPN21, AL080251.1, BBS5, TRIM6, AC074050.2, GHRHR, TM9SF4, LOC100631243, LINC00173, IDUA, TMED6, LOC101927839,
RNU1-82P, SEM1, RPN1, GASK1A, COMMD7, CNPY2, DNAJA4, PIEZO2, ENSG00000283430, TOB1-AS1, CD109, RAD54B, ZFYVE26, DNMT3B, GRAMD2B, GAL, NAA15, LOC124900562, NFS1, CDC123, ENSG00000253196, FAM111A, PLGRKT, C3orf70, XRN2,
TMTC2, ENSG00000226386, RSRC1, ARGLU1, NEDD4L, COX6C, ENSG00000233664, SLC9A8, PTTG1IP, RHEX, SYVN1, SNORA3A, ABCB7, SHE, ENSG00000267261, NKAIN1, ENSG00000227038, ENSG00000230438, ENSG00000249378, VPS45, ERCC3, AP1G1, YIPF4, ENSG00000223896, MAP3K13,
LEPR, RASGEF1B, ZNF782, SDE2, ZNF146, IL16, SP8, TRIP4, TPH2, AC008543.4, MIR3153, ENSG00000250938, RBM48, ANKRD36B, NPTX1, ZNF433, TPD52, ENSG00000266929, ARFGEF1-DT, PRNT, DNAAF9, ENSG00000272162, LINC02908, RICTOR, MIR193BHG,
DNAJB11, ANKIB1, FOLH1, AL355303.1, SATB1, GLI1, RGL4, CDKN2AIP, SNORD28, C1RL-AS1, ASAH1, LINC03014, ENSG00000259595, UBL7-DT, SLC25A47, SLC39A1, LINC01229, TIGAR, TBC1D31, TEPSIN, CAPN14, AC004449.1, STAG1, EMSY, SNORD27,
APLP1, ZNF26, TREM2, LOC101928093, CRMP1, ERG, NUP210, RNU6-724P, CHCT1, AL031432.3, BRAP, RPL8, AL590378.1, SART3, ZC3H7B, HMGB3P4, SREBF2, FAM20B, AJ003147.2, ZNF519, HIGD2B, HSPD1, METTL14-DT, SDCBP2, ATP5PBP4,
ENSG00000282836, GFI1B, PTMS, AL035701.1, SCAP, PEA15, EIF2B5, HTR7P1, CDC7, DNAH5, ENSG00000283304, LMBR1L, MIR4435-2HG, PRRC2C, RNF41, STING1, ARHGAP26, LLGL2, TMEFF2, CD1E, NTF4, NAP1L1P3, RN7SL769P, RGS6, AC003991.1,
GBGT1, RNA5SP221, PURA, KCNH7, MIR148B, ENSG00000233708, MCUB, PLEKHA8, DDX50, DNAJC16, FASTKD4, ENSG00000235060, CASP6, ATXN7, CAMK2N1, ENSG00000254732, AF235103.1, ORAI3, CBFB, ENSG00000269588, ENSG00000248578, MED8, ENSG00000264545, GFER, ANKRD44,
AGPS-DT, JPX, COLEC12, KIF15, SNX7, TGFBI, SULT1C2P2, CIMAP1B, SERBP1, RAB11FIP4, ZNF84, AL356441.1, ZNF593, CFAP20DC, HAPLN1, SGCB, ENSG00000206417, ERGIC2, F13A1, ENSG00000278862, TAP1, MTCL1, INTS7, AC021739.2, LINC00327,
SIGLEC1, HMX3, MYO15A, CBFA2T3, CTSA, MTND5P11, UBA6-DT, ENSG00000250727, AL691403.2, SSU72, NELFA, ADORA1, MIR155HG, ENSG00000272752, PON2, ENSG00000276960, CTNNB1, MAML2, ZNF8-ERVK3-1, ENSG00000197794, ZNF148, MCM8-AS1, AC004771.4, LINC00466, ZNF790,
FAM53B, MRPL24, ANKRD54, AC018445.1, GASK1B, PPFIA1, PRC1, GANAB, VAV2, SHISA7, CCT4, IFI27L1, AL139384.2, CMPK2, DDX19A-DT, ZMYND15, CPVL, UBTD2, ENSG00000256237, DENND2B, ACADSB, TMEM37, FAP, ENSG00000249332, TROAP,
FAM81A, AL157762.1, CPD, CCDC68, AQP5, ATF3, MIR223HG, CCDC57, RRBP1, MOB1A, ENSG00000232228, CTB-30L5.1, INPP1, MIR3651, KRT223P, CFAP100-DT, PTDSS2, DNM2, RMC1, RBM12B, FABP6, RPS24, ENSG00000213981, ZNF154, RUNX2,
RN7SKP134, GPATCH2, ABCA11P, OSTC, SLC26A7, CYB561, C14orf119, PTGER4, ENSG00000271437, CAV2-DT, CCDC61, LRATD2, CMTR1, ENSG00000278330, NEDD9, USP10, MRS2, IBA57-DT, HVCN1, VIM, MT-TA, MIR3186, UBA6, INTS9, AHCTF1,
ANKRD7, ATXN3, PPP1CB, DEPDC1B, TBR1, ENSG00000226933, AHI1-DT, GPR50-AS1, FLVCR1-DT, ZNF20, AC139530.1, SEC11A, MDM4, AC005229.4, TCEA1, OTX1, TOMM34, PRR5, CCDC125, ENSG00000235333, RTTN, ADGRA2, CACHD1, SLC25A12, ENSG00000196295,
ZFP36L1, ARMH3, FOXK2, PAMR1, GCDH, STX18, NEB, PRRC2A, NIPSNAP3A, AC239799.1, ITFG1, ARL5A, PSIP1, ENSG00000236646, TRMT11, RAPGEFL1, AC064871.2, HEBP1, PRCC, AL161772.1, LINC02829, MRPL33, RETREG3, LINC00351, C4orf51,
FKBP7, CMTM3, LINC00629, NUDT4, DSEL-AS1, ENSG00000280778, USP2-AS1, DDIAS, TMA16, SFTA2, SCARNA20, ENSG00000205056, CADPS, SQLE-DT, NFYB, LINC01778, AKT1S1, SCOC, MBD6, SNORD93, LINC00658, TADA3, CAPZA1, GRAMD1C, ENSG00000258404,
ZNF691-DT, THAP9, ENSG00000259529, MAGEE1, PSMD6, ENSG00000270652, NIPA1, CENPQ, LINC02936, HAPLN2, BEAN1, FAM216B, ENSG00000273908, TMEM41B, DPH3, SLC2A4RG, STAP1, EEF2, ENSG00000231471, SMPD4BP, ARL1, PRKAG2, DUSP26, DNPEP, KANK4,
VCF1, SECISBP2, RPA2, LINC02683, ZNF470-DT, STXBP2, NOCT, GGCT, RNU6-575P, SMAD3, BANCR, ETHE1, CDPF1, ENSG00000241134, ARL16, HSPE1, ENSG00000229970, ENSG00000261178, ENSG00000260641, TTYH1, BBOX1, PIP4P1, RAPH1, OTUD3, NUTM2A-AS1,
PTGS2, IL40, NENF, PRADX, ERF, AMANZI, ENSG00000216775, LOC124902609, BLOC1S3, SNORA73A, ENSG00000144785, SFTA1P, ANKRD52, PEF1, CRISPLD1, PLVAP, SEMA3A, BTN3A2, UBL4B, PDCL, DIPK2A, TXNL4B, PCGF3-AS1, PTP4A2, ALDH1L2,
ZNF683, HEYL, HACD2, HMGN1, RSU1, ZNF552, C21orf58, DCTN3, ENSG00000254929, RAP1GDS1, RHOC, RPSAP74, POLR2J2-UPK3BL1, IFIH1, ENSG00000227755, MAP4K1, LHX2-AS1, ENSG00000263829, HBP1, LYRM4, TXNDC16, HMBOX1, TM6SF1, AC005332.3, ZNF527,
MEIS1, MRPL47, ENSG00000279253, MED13L, ZKSCAN4, ENSG00000223734, ENSG00000283189, AL162497.1, CCDC30, DGKA, ATOSA, RN7SL166P, BRINP3-DT, TENT5C-DT, AL023803.3, MIR378D2HG, MPHOSPH9, AL442128.2, HAGHL, ZNF603P, MS4A3, MB, TRAF4, ABCC12, ENSG00000227634,
ENSG00000223962, SFTPB, ENSG00000261725, HARS1, PRKRIP1, ENSG00000259992, GCSAML, THOC6, NAGA, MED25, FASTKD2, AC005614.1, ST13, SPMIP4, MIR6781, ENSG00000257433, DBF4B, TYROBP, HNRNPL, CAV2, IFT74, ENSG00000260729, HS3ST1, GCC2, ENSG00000226072,
ZNF267, RBBP7, PECR, DCUN1D4, BCDIN3D, TRMU, ENSG00000231978, LOC124900540, TMIGD2, PARP8, ENSG00000279048, SMAP2, TNFSF11, RPAP2, AC008440.3, RBMXL1, MTMR9, VPS29, NRP1, AC009086.2, PHIP, ST6GALNAC1, NKD2, TRMT10B, HOXD8,
ZNF818P, TRBV27, KCNK12, ENSG00000278498, RPL37P11, NCAM2, LRP4-AS1, DHCR7-DT, SNORA64, KCNC4, TAF1C, RPS10P3, AC004080.2, ENSG00000203435, ENSG00000259709, CPPED1, SPC25, MAP3K19, NEU3, SLC38A2, MRPS22, MRPL51, NAF1, AL162311.3, ZXDC,
IGLVIV-65, MYZAP, DDX25, ENSG00000258072, AC008731.1, PREB, ENSG00000277119, AL117339.4, HCLS1, PPP4C, AC084809.1, ACOT8, HEXIM1, LINC00635, INPP4B, TMEM235, AP1B1, CPAMD8, POM121C, FBLN5, RSPH14, GMEB1, COX10, PLLP, EMC1,
ENSG00000169075, CEACAM7, BEND7, NT5DC4, STARD3NL, POLR3B, RNF186-AS1, PARM1-AS1, ENSG00000271113, RHOBTB2-AS1, ENSG00000282922, ATP6V1D, NDRG3, TMEM62, SLC9A2, ENSG00000225118, MPC2, SYNE1, ENSG00000228085, Z99916.1, AL583859.1, MIR3202-2, AC021678.2, SF3A3, MAPK9,
PEX14, CCDC34, PAX6, ZCCHC9, ZNF500, SIL1, BRI3, SMAD7, AC121761.2, NDEL1, STRIP2, ENSG00000186369, CYP39A1, ASB5, ITPRIP, DAP-DT, NSMCE1-DT, AL157904.1, TUBB4BP2, LARP4B, PLD2, AC106864.1, CPEB3, CUL1, CNN3,
EXOC1L, DGKQ, ENSG00000255254, ZDHHC11B, ENSG00000257341, N4BP1, ENSG00000233730, POU6F2, RPRD1A, DDX1, ENSG00000268750, LOC100129434, NARS2, TTC32, APH1A, AC010894.3, ADAR, SLC4A8-AS1, LOC107985101, ZDHHC8BP, LINC02453, STK3, KANSL1, RHBDF1, AL358176.4,
FBXW7, STATH, AL627443.1, PSTK, ENSG00000270798, ENSG00000243494, ENSG00000240790, RHBDD3, RFX7, MRPL53, RPTOR, ETV3, ARMCX5, SLC17A6, GPBP1, DGKI, SLC25A44, SEC11C, FANCM, ENSG00000229814, ENSG00000259900, EYA1, ECD, MARCHF10-AS1, SNORD3J,
RFFL, LNCTAM34A, ALG3, GPA33, CSF1R, DYM-AS1, RNU7-27P, ECHDC3, TRCG1P, EEF1GP3, C4orf17, IFTAP, ENSG00000283143, ENSG00000116957, MIR548C, MYBBP1A, ENSG00000254771, CKAP5, DIP2A, ZMIZ2, LINC02532, AC021422.1, LINC02145, LOC101928796, ENSG00000279122,
ADCK5, MVB12A, LINC00642, OSBP, CCNB2, DCTN1, ZNF280D, NRG2, GLE1, SKIDA1, BARHL1, DAZAP1, EDRF1-DT, AL596094.1, CHD2, TDRD3, ENSG00000246627, NT5C2, ERVH48-1, SPOCK1, NEK6, ENSG00000105889, RND1, ZNF225, ULK4,
ENSG00000268400, ACOX2, APOA2, ENSG00000254314, RINL, APOO, FAM53B-AS1, LRRC63, PTK6, RTN4RL1, PGAM1, CYP4F3, ENSG00000277511, CD82, TLE1, RBSN, KYAT3, AP006748.1, GLRB, BTG3-AS1, NIT2, PIGB, CENATAC, WWOX, ZFP69B,
ENSG00000253698, QSOX1, OSER1-DT, TRAM1L1, KDM3A, DNAI4, SNF8, RNU6-689P, CST9, AC090229.1, SNHG31, AF111167.1, SPRYD7, DEGS1, ENSG00000264970, PDIA6, SLC25A32, LRWD1, RABL6, CAPNS1, CASZ1, GLS2, DNAJC17, ZNF222, KLHL27,
RSRP1, PGM5P2, DDX11L2, ENSG00000279330, LOC100996660, PIH1D2, ABHD18, MCL1, OGA, MARF1, DNAAF19, ENSG00000271220, RGR, CPA3, SMPD1, EOGT, FRMD3, RNU2-63P, RNU2-41P, RAB6A, ZNF451, FBXO11, PLA2G4E-AS1, AMOT, LOC100421259,
SLC35B1, AFG2B, ENSG00000258230, RAPGEF6, ENSG00000280363, TIRAP-AS1, EFEMP2, GSK3B-DT, NFX1, NME1, HUWE1, AC093459.1, ABCC1, ENSG00000267005, LOC105371279, PSORS1C1, CCDC88B, ENSG00000279834, SESTD1, ENSG00000255972, NDUFV2, AC092070.3, NUDCD3, THAP4, TPMT,
AC093424.1, MLF1, ATG14, RBM39, TEX36, AC023403.1, LOC105378333, ENSG00000253086, ZNF311, ENSG00000283627, GABRA1, C1orf174, AC117498.1, C19orf38, GCC2-AS1, ENSG00000278943, ENSG00000249829, FEZF1-AS1, SNORD101, ENSG00000176933, AL022328.1, ENSG00000224672, METTL15, AGPAT5, RPS13,
MYBL1, LRRC8C, RAD18, BICD1-AS1, IFNAR2, GALNTL6, AC090409.2, HECW1, RNU6-1061P, ENSG00000271192, AL133396.2, KCNMB3, ENSG00000238173, TMEM177, SRSF10, RRAGB, SOX14, MMP11, CPT2, RAB32, COIL, TP53BP2, ABLIM1, PER3, ENSG00000251445,
SAMD5, GAK, CAVIN1, LINC01770, NELFB, ZNF608, SMYD2, LOC105372066, HTATSF1, FAM194C, MRAS, MIR3936HG, ENSG00000223396, HMCES, TBL3, AC063944.3, AFG1L, UFSP1, ENSG00000260861, ENSG00000254979, DHRS3, TM4SF19, ZCCHC7, SART1, GIMAP8,
GAS5, ENSG00000280717, RGMB, ID2, ABCE1, AC015967.1, ZSCAN9, EIF3L, BORCS8, GOLGA8B, WDR11-DT, CARHSP1-DT, RNU6-600P, GDAP1L1, PLIN3, ARID3A, ZWILCH, ARHGEF26-AS1, ENSG00000215464, HM13-AS1, NTMT1, LINC01409, RPL39, AC013394.1, CDC42BPA,
ENSG00000281126, CCDC170, RNU1-16P, GPR150, KCTD18, PIP5K1B, LPCAT1, SLC46A3, BBIP1, MIR4729, MUSK, TIMM17B, ZNF793, AL512310.9, ENSG00000255292, CLCN5, PLCD1, MFSD11, TRAF3IP2, SNX29, MUC12-AS1, ENSG00000214145, CHEK2, TNNT1, VEZT,
PALM, ENPP3, LOC286083, ENSG00000262898, ETNK1-DT, CCDC7, DOCK4, N4BP2L1, SGSH, RPL21, STX8, MTA3, PPP4R3B-DT, HIKESHI, CDC42EP4, ENSG00000249808, SLC49A4, METTL24, AGBL5, ZNF682, MRPL16, GPR33, PLEKHG4, RPL6P31, ERAP1,
ESCO2, FFAR2, GPATCH4, ENSG00000271423, NARF, LOC124909376, ATP11A, MTBP, MIR3143, PARP10, C9orf72, MIRLET7IHG, RCOR2, APBA3, ADAM12, PPP2R2A, ENSG00000239899, ENSG00000181135, AL360012.1, PGP, MT-TP, ANKH, AKAP1-DT, PHTF1, TOMM20L,
FBXO36, OLIG1, FAM76A, PAIP2B, ENSG00000259943, THAP8, PLOD3, PLA2G4A, PRICKLE4, PRPF39-DT, AC016907.2, RGL2, SLAMF8, ENSG00000239523, AC017083.1, ENSG00000225979, FAM20C, AC138028.5, YWHAE, TRBV8-1, AC010542.5, AL109614.1, KIF1C, UHRF1, ATG2B,
HMGCR, HBEGF, NDUFB3, AC010632.1, SPATA12, LOC101927434, CDCA7, AC087672.1, DENR, SPAG5, ENSG00000253555, AP3M1, GATM, ENSG00000176659, TSFM, LINC01686, MEX3A, CREB5, ACOX1, AC069234.2, SDHD, CYFIP1, DPEP1, ARVCF, TRIM52,
LINC01255, ENSG00000229931, ASL, NPAS1, NFASC, TLDC2, WIPI1, SEPTIN10, GNB2, BCL2A1, RCHY1, ENSG00000205464, HNRNPR, PGRMC1, ADORA2A, GATAD2A, SLC24A1, COMMD5, TMEM140, BOLA1, C18orf54, ENSG00000226878, ENSG00000203362, GNAS-AS1, AL133457.1,
PARAIL, SMCO4, ENSG00000279491, TMEM9, CEBPZOS, ENSG00000270982, SYT17, SLC38A11, RNU6-446P, RTF1, ENSG00000232713, ITGB4, ASTN2, TSKU-AS1, MYO6, NUMA1, AC010205.1, PCNA, GPHN, UTP20, PGRMC2, EPG5, ENSG00000230185, PHF6, RNY3P11,
LINC01987, DIPK1B, LDLRAD4-AS3, EML6, HIST1H3B, SH3TC2-DT, RAD21-AS1, AC010271.2, NOP58, DBF4, AC009127.1, MOSPD3, MIR6825, PELI2, SNORD15A, AC013468.1, MIR99AHG, ANXA9, FGF13, TNFAIP1, RHOT2, PGAM5, ENSG00000235218, LPIN3, SNORD37,
MIR7156, CERS6, CD48, MTCO3P12, AP001160.3, MAP3K20-AS1, PRCD, BMP6, AL078605.1, ATG16L1, ITGA4, SCN4A, RNF19B, THAP1, PANK3, AMPD2, ELK1, PPIAP51, GFUS, H3C8, TNPO2, ENSG00000268938, MTR, RPL13AP25, IGLV3-32,
ITFG2, ENSG00000224727, MAP7-AS1, AC025154.1, MRPS30-DT, SEPTIN11, TRUB2, MAVS, ZNF460-AS1, TNFRSF10B, LOC105372209, ERP29, APELA, THOC7, ZDHHC9, DCTPP1, ZNF609, SH3BP2, ENSG00000111850, POLR3C, JOSD2, KRT18P22, KIF3C, CABLES2, AC134349.1,
OCSTAMP, RAG1, CD101-AS1, ENSG00000243007, AC087164.1, AC016722.1, WDFY3, DTNB, SYNCRIPP1, RNA5SP432, MAP3K15, PTCH2, ENSG00000263063, ENSG00000248127, CHMP5, MAP2K7, LGALS2, WTAP, ENSG00000268589, ARK2C, IARS2, FBF1, AC008035.1, SESN1, COX4I1,
AKAP11, SCCPDH, SERP2, RPS5P5, AC010997.5, TFAP2A, MACROH2A1, ZNF461, AC093249.2, ITGB2, ENSG00000235493, NAA35, ENSG00000231304, ATP6V1H, ENSG00000242337, CCDC137, FCHO2, TARS3, DHRS7B, EEF1GP7, ENSG00000223688, TYW3, FURIN, NFE2L2, CYP51A1,
HM13, KIAA0930, PACS1, RIOX2, RXYLT1, STAU2, ENSG00000262703, AC093591.2, RFC3, ZNF280B, UBE3C, FAM228A, NBAS, ENSG00000272647, PHTF2, TMEM217, DOCK2, FRG1-DT, UNC5B, OR10AA1P, FBXO15, ENSG00000226973, MTERF3, IGLV3-19, AJ009632.2,
PCBP1-AS1, LINC00654, EIF4G1, C8orf58, LINC02280, NSG1, ENSG00000254935, IGSF3, FAM219B, AP000757.2, AC128709.1, CBX1, RPL7AP33, ENSG00000253390, ENSG00000268510, ASTE1, OAZ1, SRSF2, ZKSCAN5, ENSG00000231188, IGF2R, BHLHE41, OR7M1P, AIG1, GFPT1,
AC026470.2, PAGR1, PSMD7, RAB3GAP2, CHURC1-FNTB, LOC124901355, C12orf76, UQCC1, ENTPD3-AS1, PCSK9, MOB3C, ZNF655, KDM4A, ZNF276, WDR11, SYNPO2L, IFT46, PDCD5, PRKCZ, SRP68, ANXA4, SNORD115-21, MMEL1, KCNJ10, U2SURP,
ENSG00000204188, RC3H2, CDO1, DDRGK1, MYLK, ENSG00000231424, GPR6, PDE1C, RBM5, FGFR1OP2, DIDO1, BPI, FXN, GTF3C2-AS1, SRBD1, MUC20, CDC42BPB, LINC01902, COL4A5, SAFB2, DTL, ENSG00000232504, LOC124901990, ENSG00000250282, AL137802.2,
AC010761.2, AGK-DT, ENSG00000282870, FARSA, ZNF780B, MIR145, ENSG00000267986, INPP5E, ZNF620, LINC02072, ENSG00000231231, ORMDL2, KRABD2, ZNF491, SEC61G-DT, EVC, GLI3, ENSG00000229723, PDP1, ENSG00000279827, TSPEAR-AS1, AC025265.2, MED24, HCFC1R1, UBA5,
UBTF, ENSG00000266527, NPHS1, APAF1, PLCH1, ASS1P2, CATSPERE, CLSTN2-AS1, CDH23, LYPD6B, KIAA0232, DPH6-DT, PDE2A, ZBTB2, NIPSNAP3B, ANGEL2, EXOC3, CSTF1, GBE1, PDE8A, AP001972.4, LRRC58, AC141002.1, CCDC141, UBE2N,
ZFYVE16, FGFR3, ENSG00000233529, ORAI2, STUM, CTHRC1, ACTG1, XAB2, TBX4, TNNT2, AMFR, MARCHF6-DT, XPC, GADD45A, NDRG2, ENSG00000273618, CLEC5A, AC012313.9, CDH10, TFRC, PLCXD2, CSNK1G3, GNAO1, IPO8, NEGR1,
BET1L, RAB27B, ENSG00000260742, OR8X1P, CCDC149, SF3B1, POMGNT2, DANCR, IL4I1, SRFBP1, MBD1, COPS8-DT, TCFL5, TMEM178A, B3GALT1-AS1, RPL5P28, PLBD2, YES1, LUZP1, SDSL, ENSG00000270856, VARS2, LENG8, IL4R, RASIP1,
GRAP2, RNU6-709P, SLC6A12, MYOM1, GALK2, MIR9-1, SCG5, DEFB122, CD34, TRAV5, PLEKHA1, ITGA5, FCF1, MTMR14, AC090527.3, PRPF31, YME1L1, PKHD1L1, ZNF513, TENT4B, LOC100507053, GJA10, DHTKD1, LOC124902629, CCT6P2,
ZCCHC4, TGFB1, CCDC66, AC231533.1, MIAT, HSPBAP1, MIR1-1, LINC02848, ALDH1B1, C11orf58, RPS3, FASTKD1, ENSG00000283625, ENSG00000217416, MIR4290HG, PLXNB1, SET, ENSG00000258754, KCNG3, ENSG00000202360, ZC3H12C, ECE2, PSMC6, ADM2, RN7SL45P,
ENSG00000258948, MSH6, CABP1, COG5, TFDP2, FRS3, AC099541.1, ZCCHC12, PCCB, C4orf33, AC109479.3, FKRP, SNORD14E, SNORD121A, INHA, NOAZFP, MFSD8, WDPCP, METTL9, AC007349.1, ARHGAP18, RN7SL555P, SCAMP5, AKAP5, YPEL2,
SHISAL2B, TRIM9, PPA2, CFAP206, TIMM10B, SRD5A3-AS1, BCL9, TPST1, RPS14, AL049840.5, ACAA1, HIPK2, OR9A2, SHMT2, MIR326, MIR4733HG, RPL27A, ANAPC5, AC090826.2, C3orf86P, MAF, OSCAR, GIPC2, AL645941.3, SYT14,
AC080078.2, VPS52, AGAP2, PIK3CB, UBASH3B, DPYSL5, ANO7, ERCC6L2-AS1, DEFB123, AL928654.2, CFH, SERINC3, MTCO3P9, CD274, TMEM205, CCDC91, LINC02633, RPL34P6, TNKS, CCDC42, ENSG00000272969, PSMA3, ARHGAP31-AS1, ENSG00000228839, TMED2,
ITGB8-AS1, DYNLT4, SEPTIN7, RMDN2, MIR3199-2, CD200, ACVR2B, RRAS2, RASGEF1A, HPS3, NEXN, RAB44, GFI1, DIPK2B, MEIS2, ZNF37BP, ZFYVE1, HTT-AS, TSPAN7, ENTREP3, AC134312.6, ENSG00000280215, CALM1, PDE3A, MRPL9,
RETREG1, INHBE, ADD3-AS1, EVPL, ENSG00000261884, GIMAP1-GIMAP5, EFHD1, ENSG00000246263, SHF, MIR4672, LNPK, FLG-AS1, SLC30A3, PCNX1, NDUFS2, ZNF581, NSD2, DMKN, TRPC3, Z94721.1, PRR23E, ENSG00000212978, AC023632.5, BICD1, CEP43,
DESI1, INIP, SLC25A40, PROSER3, AC009652.1, LDB1, LMAN2, FGF18, H2BC21, BRF2, TWSG1-DT, COG7, ENSG00000271428, RPLP1, GLRX2, MAP3K3, ENSG00000225185, THEMIS2, RCN2, ERCC5, FAAP20, NAT14, SKAP1, ZNF8, INSRR,
POLR1A, RMND5B, LINC01159, ENSG00000227486, ACAD8, ENSG00000279759, RPS2P47, TIMM23B, AC111170.1, TUBGCP3, ENSG00000229918, AC113192.1, TAF5LP1, JUN, HGS, GLO1, FIP1L1, ENSG00000244088, LEFTY2, ENSG00000246448, SAMTOR, LOC100506235, PLEKHA7, ENSG00000242791, CSDE1,
CTSV, RBM12, SOWAHC, INTS6L-AS1, PRSS48, CHD1, FRRS1, AL035078.2, CFAP210, ENSG00000221990, SRCAP-AS1, ENSG00000239253, PICALM, SLC66A1, RPL7AP53, OVOL3, AMPD3, PSMB2, CCM2, LYPLA1, WASL-DT, ENSG00000259788, VAMP4, SUMO1, AL133304.2,
HDAC10, LOC112268252, TIFA, ENSG00000230565, TACC2, RPL7L1, DPYS, P4HA3, ITCH, ENSG00000235804, LAMTOR4, MIR6068, FREY1, DOK7, IFT25, RPRML, STAG3L3, CCZ1P1, TAAR7P, PLPPR1, TBCK, MS4A4A, TRBV4-2, GPR158, ENSG00000267751,
LRRTM3, SPATA31G1, MTATP6P9, CIP2A, EPB41L3, UGT8, AC079171.1, RNU6-1210P, RBM45, SCLT1, KNL1, DCLRE1C, AGPAT1, ENSG00000217718, AC091917.1, SPAST, AC242426.3, SCP2, ABHD12, LINC01353, PRICKLE1, ENSG00000115239, ENSG00000252408, ADAMTS15, C2CD2,
RPL17-C18orf32, MIR6730, TCF20, FZD2, APP, COMMD1, PRRT3, VSIR, PLS1, CDK5RAP2, NCBP1, CRAT37, DLX1, SURF4, ENSG00000229666, RELN, MTNR1A, GPAT3, TTC38, ENSG00000274627, SPINT1-AS1, CBX3P2, ABCF3, SNORA24, ENSG00000237004
